CSNK1E (casein kinase 1 epsilon)
Homo sapiens, KEA3, Cheng.KSIN library

Content: kinase-substrate interactions compiled by Cheng and colleagues

Substrates (40):
AK2 APC ASAP3 BCL3 CDH1 CSDC2 CSDE1 CTNNB1 DNM2 DVL2 EIF2AK2 EIF4ENIF1 EIF4H FAM110A GEMIN7 HCLS1 IRF3 LRP6 MBNL3 MDM4 MTA1 NEUROD1 PAXBP1 PER2 PPP1R13L
PPP1R8 PPP2R5C PSMA6 RPA1 SKAP1 SMAD4 SNAI1 SOX10 TFAM TRIP10 UBE2A URI1 WWTR1 XPO1 ZHX1
